CT47A10 (Homo sapiens): relations recorded in curated interaction databases

CT47A10 interacts with CSAG2 (IntAct) [PMID 32761762]; CSAG3 (IntAct) [PMID 32761762].